# lamina propria of dorsal pelvic urethra of female

Organism: Mus musculus
Source: Alliance of Genome Resources curated wild-type expression
Aspect: anatomical structure

The lamina propria of dorsal pelvic urethra of female (syn: peri-epithelial mesenchymal layer of dorsal pelvic urethra of female, sub-epithelial mesenchymal layer of dorsal pelvic urethra of female) (TS:25-TS:28). The dorsal part of the thin mesenchymal/fibroblastic/stromal cell layer of the pelvic urethra located immediately adjacent to the epithelium, between the epithelium and the muscularis mucosa. Contains connective tissue, marked by pro-collagen. Marked by Snai1, Bmp2 and Foxf1a mRNA at E17. Foxf1a is a marker present in both lamina propria and submucosa of pelvic urethra at E17.

Genes expressed here (37):
- Twist1 (twist basic helix-loop-helix transcription factor 1): (TS25, RNA in situ)
- Fgf9 (fibroblast growth factor 9): (TS25, RNA in situ); (TS25, RNA in situ) PMID:21905163
- Ror1 (receptor tyrosine kinase-like orphan receptor 1): (TS25, RNA in situ); (TS25, RNA in situ) PMID:21905163
- Zeb2 (zinc finger E-box binding homeobox 2): (TS25, RNA in situ); (TS25, RNA in situ) PMID:21905163
- Pelo (pelota mRNA surveillance and ribosome rescue factor): (TS25, RNA in situ); (TS25, RNA in situ) PMID:21905163
- Foxf1 (forkhead box F1): (TS25, RNA in situ); (TS25, RNA in situ) PMID:21905163
- Adgre1 (adhesion G protein-coupled receptor E1): (TS25, RNA in situ); (TS25, RNA in situ) PMID:21905163
- Acta2 (actin alpha 2, smooth muscle, aorta): (TS25, RNA in situ); (TS25, RNA in situ) PMID:21905163
- Pdgfrb (platelet derived growth factor receptor, beta polypeptide): (TS25, RNA in situ) PMID:21905163; (TS25, RNA in situ)
- Gata2 (GATA binding protein 2): (TS25, RNA in situ) PMID:21905163; (TS25, RNA in situ)
- Snai2 (snail family zinc finger 2): (TS25, RNA in situ); (TS25, RNA in situ) PMID:21905163
- Frzb (frizzled-related protein): (TS25, RNA in situ); (TS25, RNA in situ) PMID:21905163
- Snai1 (snail family zinc finger 1): (TS25, RNA in situ) PMID:21905163; (TS25, RNA in situ)
- Elf3 (E74-like factor 3): (TS25, RNA in situ) PMID:21905163; (TS25, RNA in situ)
- Wnt3a (WNT family member 3A): (TS25, RNA in situ)
- Wnt2b (wingless-type MMTV integration siteWNT): (TS25, RNA in situ); (TS25, RNA in situ) PMID:21936019
- Mbd2 (methyl-CpG binding domain protein 2): (TS25, RNA in situ)
- Cd44 (CD44 antigen): (TS27, RNA in situ); (TS25, RNA in situ)
- Wnt5a (WNT family member 5A): (TS25, RNA in situ)
- Dnmt3a (DNA methyltransferase 3A): (TS26, RNA in situ); (TS25, RNA in situ) PMID:21905163; 2 more
- Etv1 (ets variant 1): (TS25, RNA in situ); (TS25, RNA in situ) PMID:21905163
- Dnmt1 (DNA methyltransferase 1): (TS27, RNA in situ); (TS26, RNA in situ)
- Itga4 (integrin alpha 4): (TS25, RNA in situ)
- Wnt9a (WNT family member 9A): (TS25, RNA in situ); (TS25, RNA in situ) PMID:21936019
- Mif (macrophage migration inhibitory factor (glycosylation-inhibiting factor)): (TS25, RNA in situ)
- Fzd7 (frizzled class receptor 7): (TS25, RNA in situ)
- Twist2 (twist basic helix-loop-helix transcription factor 2): (TS25, RNA in situ) PMID:21905163; (TS25, RNA in situ)
- Wnt2 (WNT family member 2): (TS25, RNA in situ) PMID:21936019; (TS25, RNA in situ)
- Ddr2 (discoidin domain receptor family, member 2): (TS25, RNA in situ); (TS25, RNA in situ) PMID:21905163
- Lef1 (lymphoid enhancer binding factor 1): (TS25, RNA in situ) PMID:21905163; (TS25, RNA in situ)
- Bmp2 (bone morphogenetic protein 2): (TS25, RNA in situ); (TS25, RNA in situ) PMID:21905163
- Jag1 (jagged 1): (TS25, RNA in situ); (TS25, RNA in situ) PMID:21905163
- Rnf187 (ring finger protein 187): (TS25, RNA in situ); (TS25, RNA in situ) PMID:21905163
- Actg2 (actin, gamma 2, smooth muscle, enteric): (TS25, RNA in situ)
- Wnt5b (WNT family member 5B): (TS25, RNA in situ) PMID:21936019; (TS25, RNA in situ)
- Kdm1a (lysine (K)-specific demethylase 1A): (TS25, RNA in situ)
- Axin2 (axin 2): (TS25, RNA in situ)

Identifier: EMAPA:32296
Parent terms: part of mesenchymal layer of dorsal pelvic urethra of female; part of lamina propria of pelvic urethra of female
